Organism: Mus musculus
Source: CellMarker 2.0
Tissue: Brain
Condition: Type 1 Glioblastoma

Marker genes (3):
- Slc1a3 (solute carrier family 1 (glial high affinity glutamate transporter), member 3): experiment (PMID 32649888)
- Sox9 (SRY (sex determining region Y)-box 9): experiment (PMID 32649888)
- Egfr (epidermal growth factor receptor): experiment (PMID 32649888)

Cell type: Cancer cell, Brain, Type 1 Glioblastoma
Cell Ontology: CL:0001064
Papers: Cell Lineage-Based Stratification for Glioblastoma. Cancer cell 2020 (PMID 32649888)
